Organism: Homo sapiens
Source: Orphanet rare diseases and associated genes

Associated genes (2):
- CDSN (corneodesmosin): disease-causing germline mutation(s), PMID:12754508
- KRT74 (keratin 74): disease-causing germline mutation(s), PMID:21188418

Disease: Hypotrichosis simplex of the scalp
A rare alopecia characterized by scalp-limited progressive hair loss. Most of the patients present with normal hair at birth, progressive hair loss starts during the first decade of life and leads to almost complete loss (sparse, fine and short hairs may remain in some patients) of scalp hair by the third decade. Body, axillary and facial hair (including eyebrows, eye lashes and beard) are not affected. Teeth and nails develop normally.
Identifier: ORPHA:90368
Parent terms: is a Genetic alopecia; is a Alopecia
